MP:0008915 fused carpal bones
Mus musculus, Enrichr library MGI Mammalian Phenotype 2017

Set type: genes associated with a phenotype

Genes (11):
Col1a1, Flnb, Foxc1, Gdf6, Gli3, Hotair, Hoxa11, Hoxd11, Ihh, Zeb1, Zic2
